Organism: Homo sapiens
Source: Enrichr library Jensen DISEASES
Set type: genes associated with a disease
Resource: http://diseases.jensenlab.org/

Genes (22):
- AQP1 (aquaporin 1 (Colton blood group))
- SKIL (SKI like proto-oncogene)
- TGFB1 (transforming growth factor beta 1)
- SPP1 (secreted phosphoprotein 1)
- S100A4 (S100 calcium binding protein A4)
- CCL2 (C-C motif chemokine ligand 2)
- SERPINE1 (serpin family E member 1)
- TGFBR1 (transforming growth factor beta receptor 1)
- CCN2 (cellular communication network factor 2)
- XK (X-linked Kx blood group antigen, Kell and VPS13A binding protein)
- HGF (hepatocyte growth factor)
- TIMP1 (TIMP metallopeptidase inhibitor 1)
- SMAD7 (SMAD family member 7)
- AQP2 (aquaporin 2)
- CDH1 (cadherin 1)
- CLU (clusterin)
- EDA (ectodysplasin A)
- SMAD3 (SMAD family member 3)
- AQP3 (aquaporin 3 (Gill blood group))
- HMOX1 (heme oxygenase 1)
- BMP7 (bone morphogenetic protein 7)
- SNAI1 (snail family transcriptional repressor 1)

Set: Ureteral disease
